Organism: Homo sapiens
Source: singleCellBase
Tissue: Lung

Markers, PMID 32398875 (1):
FCGR3B

Markers, PMID 31033233 (31):
ALPL, BST1, CD93, CEACAM3, CPPED1, CREB5, CRISPLD2, CSF3R, CXCR1, CXCR2, CYP4F3, DYSF, FCAR, FCGR3B, FPR1, FPR2, G0S2, H2BC4, HPSE, KCNJ15, LILRB2, MGAM, MME, PDE4B, S100A12,
SIGLEC5, SLC22A4, SLC25A37, TECPR2, TNFRSF10C, VNN3P

Markers, PMID 32042191 (20):
FCGR1A, FCGR1BP, CCR1, ITGAX, ISG15, S100A9, PECAM1, S100A8, PILRA, CD33, CSF1R, CD14, ITGAM, FCGR2A, S100A12, TFRC, VIM, CD163, LILRB2, CYBB

Markers, PMID 32479746 (1):
- FCGR3B (Fc gamma receptor IIIb)

Markers, PMID 32671793 (6):
APOBEC3A, CD14, IL1B, LILRA5, S100A12, S100A8

Markers, PMID 33116313 (3):
- Gr-1high
- PTPRC (protein tyrosine phosphatase receptor type C)
- ITGAM (integrin subunit alpha M)

Cell type: Neutrophils, Lung
Papers: Single-cell landscape of bronchoalveolar immune cells in patients with COVID-19 | Dissecting intratumoral myeloid cell plasticity by single cell RNA-seq | Regenerative lineages and immune-mediated pruning in lung cancer metastasis | Host-Viral Infection Maps Reveal Signatures of Severe COVID-19 Patients | Single-cell analysis reveals bronchoalveolar epithelial dysfunction in COVID-19 patients
